# Pre-microglia P1 4 Matcovitch-Natan Et Al. 2016

Organism: Homo sapiens
Source: Enrichr library MAGNET 2023
Set type: genes differentially expressed in disease samples or models against controls
Resource: https://magnet-winterlab.herokuapp.com/

Genes (214):
ABCA1, ABCB8, ADI1, ADPGK, AEBP2, ALAS2, ALDH16A1, ALG6, ANKLE1, ANXA6, AP3B1, APOE, ARF3, ARHGEF39, ARHGEF7, ARID5A, ARL6IP1, ARPC1A, ASPM, ATP13A1, ATP13A2, ATP5MF, ATP6V0A1, ATP6V1D, AXL,
B3GNT9, BAD, BAIAP2, BAK1, BANP, BPGM, C2CD2L, CALM3, CAPN1, CCDC9, CCR1, CD300LF, CD52, CDR2, CENPB, CENPF, CENPT, CHD4, CKB, CLN6, COG2, COPA, COPG1, COX4I1, CPD,
CPT1A, CRTAP, CRYBA4, CTBP1, CTNNB1, CUEDC2, CXCR2, CYP51A1, DCAKD, DCTN1, DCXR, DDB1, DDX24, DEK, DPP7, E2F1, EBI3, EBPL, EEF2, EFR3A, EIF3F, EIF4E2, EIF4G1, ELMO2, ELP2,
EPOR, ERGIC1, ERP29, FANCG, FARSA, FOXM1, FUNDC2, FZR1, GALNS, GALNT2, GAS6, GDPD5, GLTP, GOLGA7, GOT1, GPNMB, GUSB, HDAC7, HFE, HJURP, HK3, HRAS, ICOS, IDH3G, IK,
INTS1, ITGB1, KDM1B, KDM5C, KIF18B, KIFC1, KLF10, KLHDC10, KPNB1, LAMP1, LDLRAP1, MCM7, METRN, MIMS2, MKI67, MLEC, MLF2, MOGS, MOSPD3, MTHFSD, NAA20, NES, NID2, NONO, NPEPPS,
NR1I4, NRP2, NRROS, NSUN2, ODF2, PAQR4, PATL1, PCSK7, PGAM5, PGLS, PHB1, PHGDH, PHRF1, PIAS4, PIEZO1, PKMYT1, PLEKHG5, PMF1, POLE, POLR1C, PPCS, PPP2R2D, PRDX1, PRPF8, PSAT1,
PSENEN, PSME3, PSMG2, PUF60, RAB14, RBM10, RCHY1, REXO2, RGS7BP, RNF10, RNF149, RPAIN, RPS24, RPS29, RPS4X, RSRC1, RTKN, SAP30L, SARS2, SCD5, SDE2, SEMA4A, SENP3, SF1, SHMT2,
SLC16A3, SLC25A39, SLC39A8, SLC43A1, SLC4A1, SLC75A1, SMARCA4, SMC1A, SPNS1, SUDS3, SYAP1, SYMPK, TACC3, TBC1D10B, TGS1, THOC5, TKT, TLN1, TM9SF3, TMEM164, TNK2, TNKS2, TPCN2, TPP1, TRAPPC1,
TRIM28, TRIP12, TROAP, TSEN34, TUBB2B, UBA1, UBALD1, UBE2L6, UBE2O, UBE2V1, UCK1, UCP2, VPS72, WNK1
